# fractionation

Organism: Homo sapiens
Source: Harmonizome dataset Phosphosite Textmining Biological Term Annotations
Set type: biological term
Association: protein-biological term associations by occurrence of biological term in abstracts of publications describing phosphosite on protein
Measurement: association by text-mining

Genes (70):
MCM3, PLEC, ZFP36L1, SIK2, OCLN, MAPT, RPA2, VIM, EGFR, COMT, TOP2A, PRKCE, BIRC5, NCOA3, MYL12B, CGA, GAP43, NOS3, NR3C1, TP53, CPEB1, RASA1, CDKN1A, PPARG, PHB2,
CAV1, ILK, RELA, PPP1R9B, PXN, ALOX5, CHEK1, PDE4B, NF2, GSK3B, MAP2K2, MBP, RPE65, CHEK2, TRIM28, CSNK2B, CALD1, H2AX, MAP1B, NHERF1, CEBPB, KIDINS220, RPS19, PDE10A, ELAVL1,
HSPB1, WASL, PIKFYVE, JUN, SORBS3, AKT1, SIK1, IRS1, PPP1CA, NBN, NME3, CAD, ATM, KAT5, FOS, MAP2K4, PAM, M6PR, KDR, MAP2K1
